Organism: Homo sapiens
Source: Orphanet rare diseases and associated genes

Associated genes (1):
- IARS1 (isoleucyl-tRNA synthetase 1): disease-causing germline mutation(s), PMID:27426735 PMID:29052218

Disease: Growth delay-intellectual disability-hepatopathy syndrome
A rare, genetic, syndromic intellectual disability disease characterized by severe intrauterine and post-natal growth delay, moderate to severe intellectual disability, and neonatal-onset hepatopathy with fibrosis, steatosis, and/or cholestasis, occasionally leading to liver failure. Additional variable manifestations include muscular hypotonia, zinc deficiency, recurrent infections, diabetes mellitus, joint contractures, skin and joint laxity, hypervitaminosis D, and sensorineural hearing loss.
Identifier: ORPHA:541423
Parent terms: is a Rare syndromic intellectual disability without multiple congenital anomalies/dysmorphic syndrome; is a Genetic parenchymatous liver disease; is a Rare parenchymal liver disease
